Organism: Rattus norvegicus
Source: Rat Genome Database disease ontology annotations
Evidence codes: ISO sequence orthology

Genes annotated directly (6):
- Ifng (interferon gamma): ISO PMID:26853540
- Cxcl2 (C-X-C motif chemokine ligand 2): ISO PMID:21277990
- Cd86 (CD86 molecule): ISO PMID:16272336
- Mmp9 (matrix metallopeptidase 9): ISO PMID:17202364
- Il17a (interleukin 17A): ISO PMID:20585449
- Il23a (interleukin 23 subunit alpha): ISO PMID:25296161

Further genes annotated to more specific terms (1):
Ido1

Disease: tularemia
A primary bacterial infectious disease that has material basis in Francisella tularensis, which is transmitted by dog tick bite (Dermacentor variabilis), transmitted by deer flies (Chrysops sp) or transmitted by contact with infected animal tissues.
Identifier: DOID:2123
Synonyms: Francisella tularensis infection; tularemias
Parent terms: is a primary bacterial infectious disease; is a Gram-Negative Bacterial Infections
Child terms with annotated genes: pneumonic tularemia (1)
